Organism: Rattus norvegicus
Source: Gene Ontology annotations
Aspect: molecular function
Evidence codes: IBA biological aspect of ancestor; IDA direct assay; IEA electronic annotation; IMP mutant phenotype; ISO sequence orthology

Genes annotated directly (4):
- Slc6a2 (solute carrier family 6 member 2): enables, IBA; IEA; ISO
- Slc6a3 (solute carrier family 6 member 3): enables, IMP PMID:1502198; IDA PMID:1765147; IDA PMID:1948034; IDA PMID:1948035; 4 more
- Slc22a1 (solute carrier family 22 member 1): enables, IDA PMID:9776363
- Slc22a3 (solute carrier family 22 member 3): enables, IDA PMID:9830022

GO term: dopamine:sodium symporter activity
Enables the transfer of a solute or solutes from one side of a membrane to the other according to the reaction: dopamine(out) + Na+(out) + Cl-(out)= dopamine(in) + Na+(in) + Cl-(in).
Identifier: GO:0005330
Synonyms: dopamine transmembrane transporter activity; dopamine:sodium:chloride symporter activity; sodium/dopamine symporter activity
Parent terms: is a monoamine transmembrane transporter activity; is a sodium:chloride symporter activity
